Organism: Homo sapiens
Source: miEAA, miRTarBase mature

microRNAs (27):
hsa-miR-548aq-3p, hsa-miR-4673, hsa-miR-5582-3p, hsa-miR-548ah-3p, hsa-miR-4470, hsa-miR-3686, hsa-miR-548aj-3p, hsa-miR-5703, hsa-miR-548bb-3p, hsa-miR-1270, hsa-miR-548h-3p, hsa-miR-6715a-3p, hsa-miR-548ac, hsa-miR-548x-3p, hsa-miR-4531, hsa-miR-620, hsa-miR-4434, hsa-miR-4516, hsa-miR-548am-3p, hsa-miR-548d-3p, hsa-miR-548j-3p, hsa-miR-4645-5p, hsa-miR-4742-5p, hsa-miR-129-5p, hsa-miR-548z,
hsa-miR-548ae-3p, hsa-miR-7850-5p

microRNA set: P2RY10
